Organism: Homo sapiens
Source: miEAA, TransmiR Transcription factors precursor

microRNAs (616):
hsa-mir-3180-2, hsa-let-7c, hsa-mir-4635, hsa-mir-135b, hsa-mir-4804, hsa-mir-548q, hsa-mir-6859-3, hsa-mir-6851, hsa-mir-1244-1, hsa-mir-6081, hsa-mir-1233-2, hsa-mir-203a, hsa-mir-3122, hsa-mir-10522, hsa-mir-6515, hsa-mir-1224, hsa-mir-3128, hsa-mir-550a-3, hsa-mir-5591, hsa-mir-1180, hsa-mir-12130, hsa-mir-27b, hsa-mir-4263, hsa-mir-575, hsa-mir-7-1,
hsa-mir-5091, hsa-mir-296, hsa-mir-6846, hsa-mir-4521, hsa-mir-5579, hsa-mir-6866, hsa-mir-8075, hsa-mir-5585, hsa-mir-548o-2, hsa-mir-487b, hsa-mir-4296, hsa-mir-567, hsa-mir-4482, hsa-mir-2681, hsa-mir-1179, hsa-mir-21, hsa-mir-4304, hsa-mir-1302-2, hsa-mir-6511a-1, hsa-mir-7846, hsa-mir-1236, hsa-mir-199a-2, hsa-mir-181a-2, hsa-mir-4540, hsa-mir-3671,
hsa-mir-4729, hsa-mir-4781, hsa-mir-1537, hsa-mir-9898, hsa-mir-874, hsa-mir-7-3, hsa-mir-130a, hsa-mir-6895, hsa-mir-3651, hsa-mir-3158-1, hsa-mir-3150a, hsa-mir-644a, hsa-mir-595, hsa-mir-7845, hsa-mir-616, hsa-mir-6747, hsa-mir-4757, hsa-mir-1226, hsa-mir-648, hsa-mir-10396a, hsa-mir-3917, hsa-mir-889, hsa-mir-4453, hsa-mir-1301, hsa-mir-11401,
hsa-mir-4498, hsa-mir-449c, hsa-mir-6826, hsa-mir-4449, hsa-mir-6868, hsa-mir-1281, hsa-mir-4306, hsa-mir-612, hsa-mir-3189, hsa-mir-1270, hsa-mir-658, hsa-mir-6079, hsa-mir-4754, hsa-mir-4660, hsa-mir-544a, hsa-mir-6730, hsa-mir-128-2, hsa-mir-6890, hsa-mir-3191, hsa-mir-5693, hsa-mir-6850, hsa-mir-2909, hsa-mir-518a-1, hsa-mir-12135, hsa-mir-1249,
hsa-mir-1245b, hsa-mir-6777, hsa-mir-1285-1, hsa-mir-2682, hsa-mir-6132, hsa-mir-1287, hsa-mir-6798, hsa-mir-1913, hsa-mir-1293, hsa-mir-6885, hsa-mir-3085, hsa-mir-137, hsa-mir-454, hsa-mir-324, hsa-mir-4712, hsa-mir-6876, hsa-mir-6831, hsa-mir-4664, hsa-mir-3151, hsa-mir-6773, hsa-mir-3183, hsa-mir-4706, hsa-mir-6512, hsa-mir-147b, hsa-mir-2355,
hsa-mir-562, hsa-mir-7855, hsa-mir-7111, hsa-mir-6867, hsa-mir-1914, hsa-mir-3146, hsa-mir-4448, hsa-mir-933, hsa-mir-649, hsa-mir-548ar, hsa-mir-6125, hsa-mir-1292, hsa-mir-1268b, hsa-mir-216a, hsa-mir-3136, hsa-let-7g, hsa-mir-6124, hsa-mir-4519, hsa-mir-4680, hsa-mir-6766, hsa-mir-6719, hsa-mir-4323, hsa-mir-548u, hsa-mir-1284, hsa-mir-3648-2,
hsa-mir-3119-2, hsa-mir-28, hsa-mir-629, hsa-mir-9-2, hsa-mir-5692c-2, hsa-mir-6840, hsa-mir-6772, hsa-mir-4765, hsa-mir-1255b-2, hsa-mir-6802, hsa-mir-17, hsa-mir-92a-1, hsa-mir-4316, hsa-mir-1231, hsa-mir-493, hsa-mir-3202-1, hsa-mir-5090, hsa-mir-6759, hsa-mir-326, hsa-mir-1252, hsa-mir-6739, hsa-mir-641, hsa-mir-1538, hsa-mir-6827, hsa-mir-3615,
hsa-mir-6513, hsa-mir-486-1, hsa-mir-628, hsa-mir-4522, hsa-mir-3650, hsa-mir-144, hsa-mir-1255a, hsa-mir-4743, hsa-mir-10527, hsa-mir-6768, hsa-mir-578, hsa-mir-1185-1, hsa-mir-107, hsa-mir-3652, hsa-mir-4528, hsa-mir-6862-2, hsa-mir-3180-1, hsa-mir-4458, hsa-mir-1234, hsa-mir-548s, hsa-mir-5682, hsa-mir-6779, hsa-mir-30c-1, hsa-mir-8055, hsa-mir-551b,
hsa-mir-378d-2, hsa-mir-4444-1, hsa-mir-4455, hsa-mir-422a, hsa-mir-8082, hsa-mir-761, hsa-mir-29b-2, hsa-mir-6884, hsa-mir-6790, hsa-mir-4761, hsa-mir-555, hsa-mir-3686, hsa-mir-95, hsa-mir-181a-1, hsa-mir-4523, hsa-mir-550a-2, hsa-mir-659, hsa-mir-4307, hsa-mir-424, hsa-mir-20a, hsa-mir-548h-4, hsa-mir-1282, hsa-mir-4734, hsa-mir-4659a, hsa-mir-3680-1,
hsa-mir-6809, hsa-mir-122, hsa-mir-6501, hsa-mir-921, hsa-mir-671, hsa-mir-1288, hsa-mir-199a-1, hsa-mir-345, hsa-mir-643, hsa-mir-548d-2, hsa-mir-4644, hsa-mir-1302-3, hsa-mir-6752, hsa-mir-4440, hsa-mir-4666a, hsa-mir-1245a, hsa-mir-4285, hsa-mir-6505, hsa-mir-4705, hsa-mir-548al, hsa-mir-4800, hsa-mir-3059, hsa-mir-6734, hsa-mir-7856, hsa-mir-361,
hsa-mir-1307, hsa-mir-1243, hsa-mir-6801, hsa-mir-4782, hsa-mir-4524a, hsa-mir-3188, hsa-mir-1306, hsa-mir-3193, hsa-mir-6749, hsa-mir-1302-5, hsa-mir-26a-1, hsa-mir-3115, hsa-mir-4755, hsa-mir-4441, hsa-mir-6864, hsa-mir-3649, hsa-mir-6803, hsa-mir-7161, hsa-mir-4771-2, hsa-mir-8485, hsa-mir-4487, hsa-mir-3160-1, hsa-mir-5581, hsa-mir-6765, hsa-mir-6877,
hsa-mir-12136, hsa-mir-33b, hsa-mir-6529, hsa-mir-2278, hsa-mir-7854, hsa-mir-4646, hsa-mir-4655, hsa-mir-4452, hsa-mir-29c, hsa-mir-4476, hsa-mir-208b, hsa-mir-4796, hsa-mir-6837, hsa-mir-4658, hsa-mir-4799, hsa-mir-4295, hsa-mir-943, hsa-mir-3153, hsa-mir-129-2, hsa-mir-5089, hsa-mir-630, hsa-mir-4727, hsa-mir-4760, hsa-mir-1304, hsa-mir-6807,
hsa-mir-423, hsa-mir-3196, hsa-mir-142, hsa-mir-583, hsa-mir-5704, hsa-mir-103a-2, hsa-mir-3145, hsa-mir-553, hsa-mir-185, hsa-mir-3117, hsa-mir-3198-2, hsa-mir-449b, hsa-mir-6882, hsa-mir-5188, hsa-mir-6726, hsa-mir-1278, hsa-mir-6832, hsa-mir-4723, hsa-mir-1238, hsa-mir-6804, hsa-mir-1343, hsa-mir-451a, hsa-mir-544b, hsa-mir-3613, hsa-mir-2467,
hsa-mir-6814, hsa-mir-1205, hsa-mir-3130-2, hsa-mir-6843, hsa-mir-1271, hsa-mir-539, hsa-mir-6806, hsa-mir-6894, hsa-mir-548d-1, hsa-mir-6862-1, hsa-mir-4676, hsa-mir-1256, hsa-mir-6783, hsa-mir-4301, hsa-mir-632, hsa-mir-19b-1, hsa-mir-6871, hsa-mir-8077, hsa-mir-7157, hsa-mir-2116, hsa-mir-138-1, hsa-mir-7106, hsa-mir-4503, hsa-mir-6874, hsa-mir-101-1,
hsa-mir-1539, hsa-mir-3661, hsa-mir-6849, hsa-mir-4260, hsa-mir-4786, hsa-mir-4657, hsa-mir-939, hsa-mir-6511a-3, hsa-mir-4515, hsa-mir-320a, hsa-mir-655, hsa-mir-3611, hsa-mir-548aw, hsa-mir-3131, hsa-mir-4638, hsa-mir-139, hsa-mir-623, hsa-mir-125b-2, hsa-mir-3677, hsa-mir-582, hsa-mir-1253, hsa-mir-4803, hsa-mir-597, hsa-mir-1185-2, hsa-mir-10394,
hsa-mir-670, hsa-mir-4793, hsa-mir-6841, hsa-mir-619, hsa-mir-762, hsa-mir-6516, hsa-mir-6785, hsa-mir-124-2, hsa-mir-4667, hsa-mir-4779, hsa-mir-298, hsa-mir-6771, hsa-mir-6782, hsa-mir-607, hsa-mir-124-3, hsa-mir-3140, hsa-mir-3912, hsa-mir-4720, hsa-mir-5001, hsa-mir-6822, hsa-mir-4467, hsa-mir-7705, hsa-mir-4753, hsa-mir-4653, hsa-mir-6838,
hsa-mir-6784, hsa-mir-4485, hsa-mir-568, hsa-mir-3174, hsa-mir-12118, hsa-mir-6070, hsa-mir-30e, hsa-mir-4651, hsa-mir-128-1, hsa-mir-6514, hsa-mir-5700, hsa-mir-6077, hsa-mir-4308, hsa-mir-637, hsa-mir-4257, hsa-mir-7109, hsa-mir-4669, hsa-mir-181b-1, hsa-mir-5706, hsa-mir-4648, hsa-mir-3199-2, hsa-mir-4506, hsa-mir-6799, hsa-mir-1322, hsa-mir-3667,
hsa-mir-3121, hsa-mir-4770, hsa-mir-4732, hsa-mir-7976, hsa-mir-153-1, hsa-mir-6805, hsa-mir-518e, hsa-mir-6504, hsa-mir-499a, hsa-mir-3163, hsa-mir-6816, hsa-mir-598, hsa-mir-548v, hsa-mir-1302-10, hsa-mir-4642, hsa-mir-3646, hsa-mir-5094, hsa-mir-146b, hsa-mir-33a, hsa-mir-6509, hsa-mir-7978, hsa-mir-4511, hsa-mir-639, hsa-mir-9-3, hsa-mir-4442,
hsa-mir-3157, hsa-mir-132, hsa-mir-3913-2, hsa-mir-133b, hsa-mir-614, hsa-mir-3184, hsa-mir-1248, hsa-mir-3129, hsa-mir-5187, hsa-mir-6859-1, hsa-mir-3620, hsa-mir-4516, hsa-mir-6786, hsa-mir-6844, hsa-mir-620, hsa-mir-8063, hsa-mir-636, hsa-mir-4645, hsa-mir-3654, hsa-mir-4434, hsa-mir-1233-1, hsa-mir-937, hsa-mir-708, hsa-mir-10397, hsa-mir-10399,
hsa-mir-661, hsa-mir-24-1, hsa-mir-223, hsa-mir-3675, hsa-mir-626, hsa-mir-593, hsa-mir-9851, hsa-mir-4730, hsa-mir-664a, hsa-mir-3138, hsa-mir-625, hsa-mir-124-1, hsa-mir-425, hsa-mir-3152, hsa-mir-1289-1, hsa-mir-766, hsa-mir-330, hsa-mir-4726, hsa-mir-4462, hsa-mir-3065, hsa-mir-1296, hsa-mir-101-2, hsa-mir-22, hsa-mir-2110, hsa-mir-122b,
hsa-mir-184, hsa-mir-1260a, hsa-mir-3662, hsa-mir-581, hsa-mir-19a, hsa-mir-153-2, hsa-mir-6865, hsa-mir-940, hsa-mir-4766, hsa-mir-6794, hsa-mir-4751, hsa-mir-5707, hsa-mir-548a-3, hsa-mir-647, hsa-mir-6833, hsa-mir-3175, hsa-mir-23b, hsa-mir-4512, hsa-mir-6878, hsa-mir-5047, hsa-mir-5692b, hsa-mir-1302-11, hsa-mir-10392, hsa-mir-8072, hsa-mir-7113,
hsa-mir-554, hsa-mir-5697, hsa-mir-381, hsa-mir-12119, hsa-mir-218-2, hsa-mir-3143, hsa-mir-140, hsa-mir-3913-1, hsa-mir-191, hsa-mir-571, hsa-mir-548e, hsa-mir-301a, hsa-mir-4256, hsa-mir-558, hsa-mir-6848, hsa-mir-4639, hsa-mir-5009, hsa-mir-4640, hsa-mir-3064, hsa-mir-1909, hsa-mir-449a, hsa-mir-3616, hsa-mir-4672, hsa-mir-26b, hsa-mir-6721,
hsa-mir-148b, hsa-mir-6886, hsa-mir-6797, hsa-mir-1291, hsa-mir-526a-2, hsa-mir-6770-2, hsa-mir-4681, hsa-mir-3919, hsa-mir-6757, hsa-mir-885, hsa-mir-6825, hsa-mir-4508, hsa-mir-219b, hsa-mir-8057, hsa-mir-1302-9, hsa-mir-4756, hsa-mir-4691, hsa-mir-1286, hsa-mir-4677, hsa-mir-6737, hsa-mir-99a, hsa-mir-3120, hsa-mir-3137, hsa-mir-18a, hsa-mir-6842,
hsa-mir-3144, hsa-mir-3618, hsa-mir-4738, hsa-mir-126, hsa-mir-1915, hsa-mir-503, hsa-mir-6770-1, hsa-mir-103a-1, hsa-mir-589, hsa-mir-3159, hsa-mir-8085, hsa-mir-3133, hsa-mir-10393, hsa-mir-580, hsa-mir-4289, hsa-mir-2277, hsa-mir-6800, hsa-mir-212, hsa-mir-6741, hsa-mir-6781, hsa-mir-6776, hsa-mir-586, hsa-mir-5571, hsa-mir-6750, hsa-mir-3614,
hsa-mir-3935, hsa-mir-181b-2, hsa-mir-3190, hsa-mir-5087, hsa-mir-4999, hsa-mir-6743, hsa-mir-663a, hsa-mir-186, hsa-mir-5684, hsa-mir-5093, hsa-mir-591, hsa-mir-548as, hsa-mir-92b, hsa-mir-6755, hsa-mir-6511a-2, hsa-mir-488

microRNA set: REST
